Organism: Homo sapiens
Source: Harmonizome dataset HMDB Metabolites of Enzymes
Set type: metabolite
Association: protein-metabolite associations by manual literature curation
Measurement: association by literature curation

Genes (34):
- APOA1 (apolipoprotein A1)
- APOA4 (apolipoprotein A4)
- APOA5 (apolipoprotein A5)
- APOB (apolipoprotein B)
- APOC3 (apolipoprotein C3)
- APOE (apolipoprotein E)
- CD36 (CD36 molecule (CD36 blood group))
- CEL (carboxyl ester lipase)
- CES1 (carboxylesterase 1)
- CETP (cholesteryl ester transfer protein)
- CPT1A (carnitine palmitoyltransferase 1A)
- CPT1B (carnitine palmitoyltransferase 1B)
- CPT2 (carnitine palmitoyltransferase 2)
- DGAT1 (diacylglycerol O-acyltransferase 1)
- DGAT2 (diacylglycerol O-acyltransferase 2)
- LIPA (lipase A, lysosomal acid type)
- LIPC (lipase C, hepatic type)
- LIPE (lipase E, hormone sensitive type)
- LIPF (lipase F, gastric type)
- LIPG (lipase G, endothelial type)
- LPL (lipoprotein lipase)
- MGLL (monoglyceride lipase)
- MOGAT1 (monoacylglycerol O-acyltransferase 1)
- MOGAT2 (monoacylglycerol O-acyltransferase 2)
- MOGAT3 (monoacylglycerol O-acyltransferase 3)
- MTTP (microsomal triglyceride transfer protein)
- P4HB (prolyl 4-hydroxylase subunit beta)
- PLB1 (phospholipase B1)
- PNLIP (pancreatic lipase)
- PNLIPRP1 (pancreatic lipase related protein 1)
- PNLIPRP2 (pancreatic lipase related protein 2 (gene/pseudogene))
- PNPLA3 (patatin like domain 3, 1-acylglycerol-3-phosphate O-acyltransferase)
- PNPLA4 (patatin like domain 4, phospholipase and triacylglycerol lipase)
- SLC27A1 (solute carrier family 27 member 1)

Gene set: TG(16:0/20:5(5Z,8Z,11Z,14Z,17Z)/20:4(8Z,11Z,14Z,17Z))
Link: http://www.hmdb.ca/metabolites/HMDB44580
